microRNA set: SMIM14
Species: Homo sapiens
Database: miEAA, NPInter precursor

microRNAs (2):
- hsa-mir-194-2
- hsa-mir-411
